Organism: Homo sapiens
Source: Harmonizome dataset LOCATE Curated Protein Localization Annotations
Set type: cellular component
Association: protein-cellular component associations from low-throughput or high-throughput protein localization assays
Measurement: association by data aggregation

Genes (25):
CLDN6 FIS1 JAM2 TJP1 ARHGAP17 CLDN2 MTDH PARD6A SYNPO WNK4 CLDN1 AMOT PARD3B CLDN9 ILK CLDN15 VAPA CLDN11 CLDN14 CLDN5 CLDN16 CLDN10 PALS1 PTPRS CLDN3

Set: tight junction
An occluding cell-cell junction that is composed of a branching network of sealing strands that completely encircles the apical end of each cell in an epithelial sheet; the outer leaflets of the two interacting plasma membranes are seen to be tightly apposed where sealing strands are present. Each sealing strand is composed of a long row of transmembrane adhesion proteins embedded in each of the two interacting plasma membranes. (Gene Ontology, GO_0005923)
Link: http://locate.imb.uq.edu.au/searchpages/HumanGO:0005923.shtml
